Organism: Schizosaccharomyces pombe
Source: PomBase single-locus phenotype annotations

Genes whose perturbation gives this phenotype (4):
- pqr1 (ubiquitin-protein ligase E3): pqr1delta (deletion, Enzyme assay data) PMID:35012333
- rpb1 (DNA-directed RNA polymerase II subunit Rpb1): rpb1-S7E(CTD-18repeats) (amino_acid_deletion_and_mutation, Not assayed or wild type, Enzyme assay data) PMID:26264592; rpb1-T4A(CTD-18repeats) (amino_acid_deletion_and_mutation, Not assayed or wild type, Enzyme assay data) PMID:26264592; rpb1-T4A-S7A(CTD-18repeats) (amino_acid_deletion_and_mutation, Not assayed or wild type, Enzyme assay data) PMID:26264592
- rrp6 (exosome 3'-5' exoribonuclease subunit Rrp6): rrp6delta (deletion, Enzyme assay data) PMID:26264592
- ssu72 (RNA polymerase II CTD phosphatase Ssu72): ssu72-C13S (amino_acid_mutation, Not assayed or wild type, Enzyme assay data) PMID:26264592

Phenotype: decreased rate of acid phosphatase activation during phosphate starvation
A regulation phenotype observed in the vegetative growth phase of the life cycle in which the rate of acid phosphatase activation during phosphate starvation is decreased.
Identifier: FYPO:0008028
Synonyms: decreased acid phosphatase kinetics
Parent terms: is a abnormal regulation of catalytic activity
